GO term: positive regulation of translation in response to endoplasmic reticulum stress
Species: Rattus norvegicus
Database: Gene Ontology annotations
Description: Any process that activates, or increases the frequency, rate or extent of translation as a result of endoplasmic reticulum stress.
Identifier: GO:0036493
Synonyms: positive regulation of translation in response to ER stress
Parent terms: is a positive regulation of translation in response to stress; is a regulation of translation in response to endoplasmic reticulum stress
Child terms with annotated genes: positive regulation of translation initiation in response to endoplasmic reticulum stress (1)
Aspect: biological process
Evidence codes: IBA biological aspect of ancestor; IEA electronic annotation; ISO sequence orthology

Genes annotated directly (4):
- Eif4g1 (eukaryotic translation initiation factor 4 gamma 1): involved in, ISO
- Nck1 (NCK adaptor protein 1): involved in, IBA; IEA; ISO
- Ddx3x (DEAD-box helicase 3, X-linked): involved in, ISO
- Nck2 (NCK adaptor protein 2): involved in, IBA; IEA; ISO

Further genes annotated to more specific terms (1):
Dnajc3
